BRAF (B-Raf proto-oncogene, serine/threonine kinase)
Homo sapiens, KEA3, prePPI library

Content: binding partners predicted by PrePPI

Interacting proteins (945):
MAPK8IP3, ROS1, FAF2, RAB5B, CTNNB1, HSPA4, ATXN3, CDC42BPG, MYLK4, SKIL, SIX1, NTRK1, VRK2, IKBKE, GDNF, MAT2A, MAP3K7, EPHA1, PDIK1L, ERAS, GRK5, RHOU, RHOH, RAB22A, RHOB,
SPATA13, MAP3K1, CSNK2A2, TBK1, TRIM13, GCHFR, RAB2B, PRKCI, TGFB3, PDSS1, AGAP1, JUP, GCLM, ACVRL1, ECT2, PIK3CB, BAG5, CDK8, RAB15, HSP90B1, PARP1, DBNL, STK25, STK36, USP9X,
HSPA8, MELK, RAB39A, KAT2B, UBQLN1, MAP2K5, CCNE1, MARK1, EPHB2, YWHAQ, RAB6B, SEPTIN7, BCAR1, IFT27, VEGFB, RAB11A, DIRAS1, MAP2K6, PTPRN, RSF1, RASEF, CTSV, RAB13, UBE2D2, RPS6KA1,
LRRK2, MAST2, ULK4, TLR4, CCND2, LRRK1, CDK11B, THBD, RAB27B, GLRB, SIN3A, TFG, GIT2, HIPK4, MAP3K11, PAK6, MAP3K19, EPHA3, PDPK1, HCLS1, FER, GUCY2F, MAPK14, MYLK2, EPN2,
BIRC6, PDGFRA, KCND2, CACNA1A, SUMO1, NEK3, PNCK, MALT1, PIK3R2, PIN1, TIAM2, VAV1, REM2, PAK5, BAD, RABL3, CSF1R, PAX4, STMN3, GRK3, SRC, NEK7, RAB8B, CCND1, TAB2,
BMPR2, CHUK, CDC37, STYK1, NOTCH2, EPHB1, ERN2, CCNC, TNIK, RASD2, TTBK2, RB1, PRKCB, SNRK, CSNK2A3, AXL, UBR5, TXK, FGF2, ARF6, ABL1, BTK, RAC1, CDK18, GUCY2D,
SHH, MAPK1, ARHGEF9, PRKCD, RAB38, STK26, IKBKB, PSKH2, RIT2, CPLANE2, MAPK12, TTK, MET, SCUBE3, EPHA10, PSKH1, FLT1, NFKBID, PAK3, KCNH7, HECTD1, CAMK2D, FYN, SIX4, RAB6C,
CIT, STK4, IQGAP1, RPS6KA2, PRKG2, PPT1, RASL10B, TNFRSF1A, EZR, ZMYND8, OXSR1, MAP3K6, PPM1A, CASP10, CITED1, NEK1, PEBP1, CCNT1, RAB25, RREB1, RAB40B, ROR1, MAST1, MAP3K20, PRKCA,
NEK10, FGFR4, RAP1GAP, RXRA, PRDX3, RPS6KC1, RASL10A, STK17A, GRB10, SYK, PIK3R3, EPHA7, SOD2, RAF1, RAB10, PRKRA, SRPK1, RRM1, PLK2, BIRC3, CASP3, LCK, EPHA6, PIK3CA, HR,
TRIB3, RRAS, STAT1, SOCS1, SORBS1, CDC42BPB, MAP3K9, STK32C, STK33, IRAK3, UQCRH, PKN3, RALA, CSNK1D, NBR1, YY1, CDK11A, RIOK3, RAB19, CDK12, CSNK1G1, BMX, GEM, GAB1, TARS1,
RAB3B, GNB1, BARD1, OIP5, SMAD4, MAPKAPK3, BMP4, USP7, IRS1, RACGAP1, RABL2B, PPP1R2, NEDD4L, FGFR2, RAB23, TRIB2, JAK2, CDK10, SPAST, MAP3K3, RASL12, CCNG1, DIPK2A, ALK, PLD1,
SH2D3C, RHOBTB2, ARRB2, SGK1, EPHA4, ULK1, MAP4K1, TSC1, PTPRF, ACVR1C, SFN, STK40, RGS12, TBCK, CLK4, MIER1, MINK1, DYRK2, RAB43, NCK1, RIOK1, RAB3A, NUAK2, GSK3A, DFFA,
YWHAG, CDKN2A, LIPF, RAB7A, PSEN1, UBE2B, PKN2, FOS, FRS2, RND1, RAB9A, IRAK1, RAB36, AXIN1, MAP4K2, MAP2K7, JAK3, ACVR2A, CILK1, HTT, BCKDHB, POMK, RAP1B, SNCB, DCLK1,
MIB2, RAB14, CREBBP, ARL8A, RASSF1, RAB44, SRPK2, RAPGEF2, RAB37, RAB3D, PDE3A, RPS6KA6, CNKSR3, RAC2, GSK3B, MUSK, BDNF, CSNK1A1, CD2AP, ERBB2, MAK, MARK4, ILK, CUL3, TEC,
RYK, IL1B, PINK1, RERG, CCNA2, MATK, MMS19, MAPK8IP2, RAP2C, DENND1B, AIFM1, YWHAE, ZRANB1, RPS6KB1, FRK, ACVR2B, RASL11A, STRADB, ZDHHC13, MAP3K2, HTR2B, BIRC2, TSC2, FHL2, CDK2,
NRBP2, SOX2, MAPK3, RAB1C, RND3, PIM1, DNAJC27, RAB29, MAP3K13, EPHA5, GRK2, RAC3, DCLK2, SBF2, TP73, NPR1, HSPA5, RAB26, CDH2, STAT5A, RELA, ABI1, GNA13, YWHAH, TGFBR1,
KALRN, WEE1, ERN1, NEK2, AGO2, CDK5R1, BMPR1A, STK38L, ARL5A, MSH2, JAK1, WNK1, PRKG1, PLS3, CDKL5, DGKH, PRKCZ, STK24, RAB9B, MASTL, PTK2B, STK3, RHOT2, KIT, SIK2,
MARK2, CDK1, CBL, CDK13, ATP7A, PDSS2, CCND3, STK32B, PARVA, KCNH6, NFKB1, VAV2, KSR2, CDKL2, TERF1, RAB2A, FARP2, MAP4K4, NPM1, CDK3, RICTOR, BAG1, SKI, CDK19, GAK,
RPS6KA4, HIPK2, SNCA, FGFR3, IL6ST, BAG4, USP47, DAPK2, PIM3, HTR2C, MAPK7, BTRC, PPP2CA, APP, NFKBIA, YWHAZ, FADD, PRKD1, CLK3, SHC2, SP1, MYLK3, PLCG2, RAB5A, MAP3K14,
AHCY, MAPK13, JUN, IRAK2, GCLC, ROR2, WEE2, BRCA1, IL6R, PAK1, RHOJ, DIRAS2, UBD, ARL1, TRIB1, COL1A1, GRB2, DCC, SEPTIN11, ERBB4, BRAP, SCYL1, RAB17, CCKBR, DYRK1A,
ARRB1, TYK2, GRK4, CDC42, PPP5C, NUAK1, CASP6, UBE2N, YES1, RAB24, BRSK2, RAD23B, NRAS, AURKA, SUMO2, RB1CC1, CAMK2G, ERBB3, HSP90AA1, CHEK1, STK38, CDK5, OGT, SENP1, ITCH,
EP300, CCNA1, S100A7, NF2, MAP3K10, CDK9, MAPKAPK2, PRP4K, AANAT, EPHA2, ULK2, PLK4, DUOX1, UBE2V1, MAST4, CDKL3, LIMK2, RAB21, STK17B, DUSP10, SCYL2, EPB41L5, NOD2, LMTK2, MKNK2,
RNF149, MYLIP, NRBP1, PRKD3, PAK4, ACAP2, DDR1, PHACTR3, FLT4, CCDC88A, PRKAB1, RIN2, SON, AR, EPHB4, RAB11B, SH2B2, F2R, GAPVD1, GABRA6, RAB1B, NR4A2, MUS81, ATP2C1, MAPK4,
RAB39B, EIF2AK2, ARL8B, HSD17B3, ITK, TPD52L1, DLX1, KDR, AAK1, SH3GLB1, MAP3K8, RAB32, BCL10, MAPKAPK5, LATS2, MRAS, CDC7, TAOK2, WFS1, PTPN1, BMPER, IDE, ITSN2, SLK, DUSP3,
MAP2K1, VHL, ARHGEF7, MAX, AKT3, PRKCE, PLK1, RHOG, LMTK1, RAB31, CSNK1G2, MAP4K5, CASP8, UBE2D1, SOS2, LNX1, CAMK1D, MAP2K4, XIAP, CFLAR, BLK, TAOK1, NTRK2, SMARCC1, HCK,
PPARGC1B, XRCC4, MAP3K21, KRAS, RAB40A, NKIRAS1, ARHGEF6, HGS, APPL1, RLF, USP16, RPS6KA3, PHKB, PLA2G5, CSNK1G3, ACVR1B, NCOR1, CDC42BPA, RAP2B, PTPN2, RHOQ, CCNL2, NDUFS4, STAT5B, TGFBR2,
MTOR, SH3RF1, ACVR1, RRAGC, DUSP6, VCP, ASAP1, CAMKK2, PRKAR2A, HIPK1, STK11, TESK2, RHEB, RAB12, KCNH2, ZAP70, PIK3R1, ABL2, VRK3, TLK1, CD74, AGAP3, CSK, OTUD4, MAP3K5,
RHOT1, C1S, PSME3, FGFR1, RHEBL1, OXT, PRKAG1, EGR1, FES, UBE2L3, KDM6B, RHOV, NEK6, RAB3C, SPTBN1, SPPL3, TRIM21, EPB41, RASD1, SRMS, TNK2, PRKN, RASA1, EPHA8, RALB,
HRAS, ATG5, HSP90AB1, UBE3A, RAB27A, VAV3, PAK2, DUSP1, SPRY2, RAB18, S100A12, MAP3K12, APC, RIOK2, IRS2, BARHL1, EEF1D, NEK4, RABL2A, CRK, EIF2AK3, PARD6B, MAPK8IP1, PXK, PSMD10,
ESR1, CAMK2A, CCNT2, MAPK11, RAB33A, LIG4, ATP1B1, SCRIB, MAPK10, ITGA1, MAP2K2, BRAF, AMHR2, DNMBP, RAB1A, PRKX, SOCS3, MAPK9, CKS1B, HDAC1, TYRO3, CDK4, PHKG1, EPHB3, TRAF2,
MAPK6, NLGN1, GRB14, MSN, SHC3, TRAF1, CDKL1, REM1, NLK, ADNP, UBXN4, CUL1, PTK2, CRKL, MLKL, INSR, IGF1, RIPK2, RRM2, CSNK1E, PRKAA2, MAPK8, MMP19, CYP11A1, SQSTM1,
RAB4A, PPP2CB, BCL2L1, PTPN11, CD44, RPS6KB2, TEK, DIRAS3, RPS6KL1, TRAF3, KRIT1, RAB6A, PRDM2, RHOBTB1, IGF1R, PRKCQ, NOTCH1, BRSK1, NCK2, YWHAB, AKT2, TIMM50, GRK1, TAF4, SGK3,
PKDCC, PCSK6, DAXX, ITPR3, CLK1, SPRY1, RAB33B, RAPGEF6, OTUB1, RBCK1, SOCS2, SMARCAD1, ZNF189, ATM, RALGAPB, RAP2A, PRKACB, RHOC, FGR, PRKACG, ARHGAP5, EGFR, PIK3CG, MAP4K3, RASL11B,
RND2, TP53, ADRB2, TRAF5, CUL2, STK16, RRAS2, RPS6KA5, GRAP, BMPR1B, LYN, TRAF6, DYRK3, CCNB1, RET, RRAD, UBE2D3, PBK, RAP1A, ROCK2, CDK7, RIPK1, DDR2, MAP3K4, CCNYL1,
PTK6, CDK6, PLK3, PHKG2, ISG15, DUOX2, AURKC, MARK3, TRIO, ARAF, ARFRP1, CHEK2, SOS1, NEDD4, AKT1, SLC25A36, NIM1K, TLK2, TP53BP2, MOS, RAB40AL, STAT3, FKBP1A, ZNF510, TRAF4,
RIT1, RAB30, GRK6, ROCK1, GOLGA4, PKN1, SF3A1, KSR1, PRKCH, MAPK15, PHIP, RAB4B, RAB5C, CDK16, MAST3, CDK17, NTRK3, HIPK3, PCBD2, SMAD3, REN, CDK14, IRAK4, SOCS7, ITSN1,
LIMK1, FBXO7, MIF, RHOD, UBR2, GPR55, NKIRAS2, SIK3, NUB1, MERTK, LATS1, TAOK3, RHOA, INTS2, DAPK1, NEK11, PRKAR1B, PKMYT1, PIK3R4, TNFSF11, RABL6, PRKACA, PRKDC, ZDHHC17, CSNK2A1,
BCL2, PELI1, SHC1, INPPL1, HSPA9, DGKD, BAG3, UBXN6, SCYL3, MAP3K15, DICER1, PAN2, SORBS3, UBC, BMP2K, RAB41, PRKAA1, PFKFB1, STK35, PIM2
